Organism: Nakaseomyces glabratus CBS 138
Source: Gene Ontology annotations
Aspect: molecular function
Evidence codes: IEA electronic annotation

Genes annotated directly (1):
- CAGL0A04829g: enables, IEA

GO term: mannokinase activity
Catalysis of the reaction: ATP + D-mannose = ADP + D-mannose 6-phosphate.
Identifier: GO:0019158
Parent terms: is a hexokinase activity
